Organism: Homo sapiens
Source: Harmonizome dataset GeneSigDB Published Gene Signatures
Set type: PubMedID
Association: gene-PubMedID associations by PubMedID of publication reporting gene signature
Measurement: association by data aggregation

Genes (26):
ADRB3, ASCL1, C1orf116, C1orf21, CASP8, CCL16, CHI3L1, DIO2, DPP4, GAS8-AS1, GPR20, GRWD1, H3C12, KPNA1, NFKBIA, PMAIP1, PTGER4, RAB3B, ROM1, SLC1A3, SLCO1B1, SNAI2, STARD8, STAT5A, SULT2A1,
TMPRSS2

Gene set: 16885382-Table2
Study: PMID:16885382
Link: http://genesigdb.org/genesigdb/signaturedetail.jsp?signatureId=16885382-Table2
